Disease: post-traumatic stress disorder
Species: Rattus norvegicus
Database: Alliance of Genome Resources disease annotations
Description: An anxiety disorder which results from a traumatic experience that results in psychological trauma.
Identifier: DOID:2055
Synonyms: acute post traumatic stress disorder; chronic post traumatic stress disorder; delayed onset post traumatic stress disorder; post-traumatic neuroses; posttraumatic neuroses; posttraumatic stress disorder
Parent terms: is a anxiety disorder; is a acute stress disorder
Evidence codes: IDA direct assay; IEA electronic annotation; IEP expression pattern; IMP mutant phenotype

Associated genes (18):
- Hspa5 (heat shock protein family A (Hsp70) member 5): marker, IEP PMID:25331812
- Bax (BCL2 associated X, apoptosis regulator): marker, IEP PMID:23381833
- Ntrk2 (neurotrophic receptor tyrosine kinase 2): marker, IEP PMID:20863519
- Nr3c1 (nuclear receptor subfamily 3, group C, member 1): marker, IEP PMID:21584742
- Casp9 (caspase 9): marker, IEP PMID:25331812
- Il2 (interleukin 2): marker via orthology, IEA based on IL2 (Hsa)
- Ank3 (ankyrin 3): implicated via orthology, IEA based on ANK3 (Hsa)
- Bcl2 (BCL2, apoptosis regulator): marker, IEP PMID:23381833
- Oprm1 (opioid receptor, mu 1): implicated via orthology, IEA based on OPRM1 (Hsa)
- Sigmar1 (sigma non-opioid intracellular receptor 1): implicated, IMP PMID:28791385
- Tph2 (tryptophan hydroxylase 2): marker, IEP PMID:31494960
- Bdnf (brain-derived neurotrophic factor): marker, IEP PMID:28791385 | implicated via orthology, IEA based on BDNF (Hsa)
- Adcyap1r1 (ADCYAP receptor type I): implicated via orthology, IEA based on adcyap1r1a (Dre)
- Pdia3 (protein disulfide isomerase family A, member 3): marker, IEP PMID:25331812
- Mdm2 (MDM2 proto-oncogene): implicated, IDA PMID:23174211
- Wfs1 (wolframin ER transmembrane glycoprotein): marker, IEP PMID:17968352
- Casp12 (caspase 12): marker, IEP PMID:25331812
- Grin2a (glutamate ionotropic receptor NMDA type subunit 2A): marker, IEP PMID:28791385
